Ependymal cells, Head
Mus musculus, singleCellBase

Papers: Spatiotemporal single-cell analysis of gene expression in the Mouse suprachiasmatic nucleus
Tissue: Head

Markers, PMID 32066983 (1):
- Tmem212 (transmembrane protein 212)
